Organism: Homo sapiens
Source: Harmonizome dataset DisGeNET Gene-Disease Associations
Set type: disease
Association: gene-disease associations curated from genetic association studies
Measurement: genetic association by data aggregation from genome-wide association and other genetic association studies

Genes (21):
- MBP (myelin basic protein)
- PXMP2 (peroxisomal membrane protein 2)
- ENDOU (endonuclease, poly(U) specific)
- S100A10 (S100 calcium binding protein A10)
- GJB1 (gap junction protein beta 1)
- AR (androgen receptor)
- RNMT (RNA guanine-7 methyltransferase)
- PMP22 (peripheral myelin protein 22)
- LY96 (lymphocyte antigen 96)
- MPZ (myelin protein zero)
- KIF1B (kinesin family member 1B)
- MAD2L1BP (MAD2L1 binding protein)
- MFN2 (mitofusin 2)
- GLB1 (galactosidase beta 1)
- COX10 (cytochrome c oxidase assembly factor heme A:farnesyltransferase COX10)
- ARHGEF10 (Rho guanine nucleotide exchange factor 10)
- LITAF (lipopolysaccharide induced TNF factor)
- EGR2 (early growth response 2)
- REEP1 (receptor accessory protein 1)
- EXOSC6 (exosome component 6)
- RAI1 (retinoic acid induced 1)

Set: Hereditary Liability To Pressure Palsies
Link: https://www.disgenet.org/browser/0/1/0/C0393814
